Factor: ZNF629 (zinc finger protein 629)
Species: Homo sapiens
Database: ChIP-Atlas target genes
Method: ChIP-seq peaks within 1 kb of the transcription start site, averaged over public experiments; at most 1,000 genes are listed

Genes ranked by mean peak score (1000):
RFX1, PDE4A, ZNF335, TSPAN31, JOSD2, TMUB2, MVK, HECA, TUFM, SH2B1, ATG16L1, RBM42, BTBD9, NOC4L, DDX51, STX4, HOMER1, RAB11B, RALGAPA1, PAK1, TCF3, PGAP2, RBM23, TMEM259, USP36,
ELL2, TPT1, RAD23A, VPS37B, NUDT18, ILRUN, TCTN3, NR1H2, HES4, TSSC4, FAM53C, CDC25C, ZBED8L, ZNF547, TRAPPC2B, ASGR1, TMEM9, GARIN5A, EMC10, PNPLA6, UTP11, ZNF593, C1orf232, METTL25B, ISG20L2,
RANBP2, FEM1A, KICS2, RNF139, RNF44, FANCD2, H2BC15, H2AC15, ING4, ZBTB21, HAUS5, TRMO, ITFG2, STK38L, WHR1, DXO, MAP3K13, BCAS2, ELOVL5, TM9SF4, CSTF1, AURKA, ANKRD13C, PRPF38A, ORC1,
OGDH, APTX, TPD52L2, DDX42, CCDC47, ZNF548, DUS3L, STAT3, DDX19A, UBR4, GUK1, WARS2, HINT3, CREM, ZDHHC12, KXD1, ZSWIM7, TTC19, SPATA2, METTL14, SCML1, AP2B1, HOXB9, NLRX1, SPAG9,
CDC5L, RELB, MED30, KATNIP, GTF3C1, COQ7, MRPL55, UQCRQ, GDF9, ISCA1, NFKB2, ZDHHC7, TBC1D15, SETD1A, ATP1B3, NPAS4, RBKS, CDC25B, BABAM2, ZNF687, UBE2H, ESYT2, SRPRA, TNFAIP1, IFT20,
CPPED1, LOXL3, DOK1, OXSR1, PEF1, USP35, KCTD21, PSMD8, STRAP, ENSA, SERTAD3, FDXACB1, CFAP68, HIRIP3, CDK11B, UBE2Q1, SREBF2, UBFD1, EARS2, HAT1, CACYBP, PSMD9, HPD, CSTF2T, BRAF,
POT1, OSCAR, NDUFA3, ATAD3B, GRPEL2, SAR1A, MAP2K1, CSRNP1, RPL9, LIAS, TTC13, PSTK, TRMT1, RPA2, ITPRIP, GRK6, DRG2, PRPF4, CDC26, ATP9B, TXN2, OPA3, MAST3, CDADC1, NUP214,
NR6A1, TJP3, TFCP2, EFR3A, RPL23, RIC8B, TIGD1, EIF4E2, CHGB, GHITM, STARD3NL, COASY, BRD2, SIRT4, CYB5R3, FAM177A1, TSC1, GFI1B, FCF1, AREL1, KCTD5, C9orf72, COX18, PAK4, DDX18,
ARHGEF1, CACTIN, PABPN1, TFB1M, CCNI, PPP1R13L, PPIG, TIPRL, C1orf74, VPS37D, PGPEP1, CYRIB, ID1, SPTY2D1, RARA, RABGGTA, PPP1R7, PASK, PLIN3, PRPSAP1, NR4A3, PDLIM7, RRM1, EIF1, CDIP1,
ETF1, SEC23B, AIG1, MAGOH, ISOC2, ZNF222, GTPBP3, ANO8, CKS2, VPS37C, ZNF234, ZNF200, RPL21, C12orf43, GAMT, RTF2, SPAG4, NBEAL1, CYCS, ARF1, ZNF875, SLC60A2, DHX36, AHCY, VCL,
KIFC3, KIFC1, PAF1, EIF3H, USP11, FBXL19, BCL9L, SSC4D, MEGF9, ARNT, BRAP, ACAD10, ZCWPW1, MEPCE, EDC3, MIB2, GADD45B, AASS, YBX3, ZNF165, NSUN4, CBFA2T2, LPP, AP1G1, CLK3,
SRPK1, POFUT1, PLAGL2, AHCYL1, ZNF565, ZNF146, BHMT2, ISL2, ATP5MC1, RRP12, MCM10, ERCC5, SRRD, HPS4, MTCL2, ZDHHC4, ATP2B1, SEC24C, RALGAPB, SLC29A3, HNRNPH2, BCAS1, SELENOK, TCIRG1, CLRN2,
LARP1, RAB5A, EFHB, SF3B5, TUBGCP6, RBM18, MRRF, NKD1, NCAPH2, LMF2, PPIA, RABL3, GTF2E1, ZC3H4, ZNF394, RUVBL1, PPP2R3B, ARHGAP45, SYMPK, CLYBL, ARL6IP1, RNPS1, MAGOHB, TTC38, ZNF76,
TCEA2, TBX6, DHX40, TKT, TBC1D25, MYH7B, GSS, FBXO34, TBL3, SHFL, DYRK1A, MAGI3, PMVK, AP5S1, TPRA1, MCM2, DHDDS, EXOC2, SORBS1, GEMIN8, TIMM10, FOXA3, MIDEAS, CSF1, KIF16B,
PCNX3, MAP3K11, ZNF606, AMN, SIRT2, NFKBIB, TP53RK, GZF1, ARIH1, TTC1, SRXN1, CMSS1, MRPS15, CREB3L2, SYNJ2, PRKAG1, ZGRF1, LARP7, PTPN1, USP2, SWSAP1, LEKR1, BDP1, POLR1H, KCNMA1,
AXL, H6PD, ZNF184, GALNT11, LOXL4, ING3, IBA57, CCNH, PTP4A1, POLR2M, SLC25A3, NUP133, CCNL1, ZFAND4, SLC39A9, ERH, SKIC2, NELFE, LMTK3, POLR3E, SSU72, NUP153, AKT2, RASA4, AMBP,
AVPI1, REEP6, PCSK4, SIRT1, LRCH4, FBXO24, TOR1AIP1, PDLIM1, PPEF1, SGSM1, USP9X, RAB8A, MARF1, IFFO2, RCCD1, NAE1, PLD3, C19orf47, RAB4B, ADA, NCOA6, LITAF, CGA, PRRC2A, ZNF24,
ZNF571, ZNF540, ACTA2, RAB6D, SEPTIN9, LRIF1, CCNT1, PPP1R11, NDUFB4, TRAF4, SS18L2, ABHD2, CHAF1A, GNAL, ST6GALNAC6, ZNF576, IRGQ, SCLT1, C4orf33, ZSCAN23, PC, ZNF839, ATG7, AMN1, PSMC4,
TMEM198, CHPF, PGLYRP2, PCGF1, SERINC3, UBE2V1, SH3GLB2, GOT1, NUP155, EPO, PIGBOS1, PIGB, HIPK1, RITA1, DDX54, C5orf15, RASA4B, LRP2BP, ANKRD37, JOSD1, TAF6L, RAB6C, LUC7L2, FMC1-LUC7L2, FMC1,
KIF3A, PTPRA, YTHDC2, PKIG, ARID3A, ATF6, PRELID2, ZZEF1, CYB5D2, SLC25A32, DCAF13, ATAD3A, NUCKS1, RIN2, UBAC1, F2, CDC42BPG, LOC388282, NEDD8-MDP1, NEDD8, GMPR2, ERLIN2, ARF4, RNF183, CWC25,
APBA3, ZDHHC24, ACTN3, HMGN4, TADA1, GNG7, FCHO1, SLC25A37, ST7L, NOLC1, CAPZA1, ICAM1, ARG2, CPN2, IQSEC3, XKR7, R3HDM2, PDE7A, KDM4A, TMC6, XRCC6, DESI1, CTF1, FAM149B1, ECD,
KLC1, USP48, SLC71A2, ZNF438, R3HCC1L, CYLD, MEGF8, CYTH1, ATG4D, PRC1, ZBTB4, POLR2A, H4C15, H4C14, MRM3, GLOD4, TXN, ATE1, GBA1, PRCP, DDIAS, LTN1, TRIM26, SLC71A3P, SIVA1,
ZNF780A, NRL, DCAF11, UBE2S, CAP1, POC1B-GALNT4, XPNPEP3, ST13, CYP2W1, CHMP2A, TSTD2, NCBP1, PHLDA2, RILPL1, NEK6, TGFB3, CHMP7, ZNF426, GALNT10, KLHL18, KIF9, OPRL1, TRIM28, ZNF142, BCS1L,
BTF3L4, PPP1R9A, POLR2J3, NAF1, PABIR3, BIRC2, CDK9, CCDC174, MRPS17, C1QTNF6, MARCHF8, PXMP4, RHEB, SLC30A9, MRPS5, GPRC5A, PPP4C, RPL27, HJURP, UBA52, RPP14, HTD2, UBAP1, RAB21, CTDSP1,
LGALS1, LARS1, DUSP9, CYSTM1, NBR1, PHF20, MAPRE1, ZNF891, ZNF10, IMPDH2, WASF2, PLCD1, RIMOC1, VSTM2L, TMC7, GABPB2, CD55, FAM131A, TRIB3, ZNF23, LNPK, CNDP2, STRN, CCDC169-SOHLH2, CCDC169,
MDN1, EFNA4, SGTA, TFF3, DNAAF3, SULT2B1, SLC7A7, UTP23, ZFYVE27, TKFC, DDB1, SLC25A36, ZBTB48, JARID2, COL16A1, RABGEF1, EIF1AX, ZNF384, HSPH1, SPATA24, ADAM19, H4C8, MTBP, MRPL13, RFC3,
LZTS3, SYN1, ZNF140, EXTL1, FBXO46, KAT7, LY6K, MAPK8IP3, GABARAPL1, MVP, PPP1R15B, GPR17, TRIM32, ASTN2, HBP1, SSNA1, SLC7A10, PTP4A3, ANAPC2, RPL6, PTPN11, CEMIP, KPNA2, RAB5IF, SLC22A7,
MAPK1IP1L, KIF13A, ADAT1, SCN8A, THRAP3, CENPE, VPS35L, SLC44A1, RBMS2, ALDOA, DCAKD, DIP2B, PEX11G, KCTD20, RACGAP1, G3BP2, FZR1, TCOF1, LAMTOR1, LENG8, DPP3, WSB1, CNOT8, KANK2, RNF19A,
SH3BP1, SCYL3, ZNRD2, TYK2, RAB30, HPS5, GTF2H1, NOB1, LYRM1, HSPA4, DCUN1D3, GGA1, MED14, IL40, CXorf58, TRMT10C, NRBF2, RETREG2, CNPPD1, RANGAP1, DDX10, KIAA1755, SNU13, ZDHHC3, EXOSC7,
DNPH1, CEBPZ, TIPE1, IWS1, PPP2R5C, CELSR3, ARAF, UGGT2, CEP78, TRIM59, DUSP14, EFCAB14, NDUFB2, WDR26, ACD, HNRNPL, ZNF331, PCNP, SMCHD1, GPN2, NCLN, ARPP19, CCDC59, RARB, ZNF529,
NEU4, OGDHL, MBD4, IFT122, TBC1D32, BMS1, FAM193B, PRSS27, ZNF233, CSE1L, CDK11A, EPOP, TEX14, RAD51C, DGAT2, NUMA1, LRTOMT, THADA, MPZL3, SRFBP1, SNUPN, LDLRAP1, FAM110A, TRIM39, TBC1D22A,
RLF, SECISBP2, TPM4, ESYT1, ARL5A, PARD6A, ZSWIM6, CIAO3, WFDC3, DNTTIP1, ATP5F1D, EHBP1L1, YTHDF3, PIK3CA, MAP4K2, TIMM10B, COX7A2, ARFIP2, CCAR2, NSUN6, ARL5B, ADPRS, OGFOD1, BLVRB, RNF7,
SHOC2, BBIP1, MEF2A, ARHGAP35, SRP54, ARHGEF3, TRPM6, HSPBP1, CD2BP2, GAPDHS, DCTN4, SUCLA2, SHCBP1, SOCS1, SARAF, HPS1, CAMLG, KIF15, KIAA1143, RBM22, EPB41, ANKRD9, CYB5B, DIAPH2, COX8A,
SNAPC5, TEAD1, SSR4, IDH3G, FAM174A, PLOD1, NUF2, UQCC4, OCIAD1, ENDOV, ADO, FAM76A, CDC14B, NT5DC3, SH3PXD2B, BCL2L13, EIPR1, IL12RB1, CAPN11, NRDC, MATCAP1, OSGIN1, LTV1, PRMT5, PIK3R4,
CLASRP, PSMB5, PIP5KL1, DNMT1, ENDOG, ELP1, ABITRAM, WDR81, RPL13A, TM2D1, METTL1, EEF1AKMT3, SMU1, NELFA, FERMT1, GAREM2, ARHGEF16, PEBP1, NCSTN, COPA, SAFB2, SAFB, ZNF460, GLYCTK, FBN3,
PNN, CFAP20, DFFA, PAFAH1B2, RETSAT, RCAN1, MECR, CLTC, GPAM, ARMC5, ACOT2, RARS1, BRCA1, KIF2C, NDUFS7, PPIL4, TTC4, SRC, NIPSNAP1, CTDP1, CENPA, TSLIG2, SETDB2, PRR3, GNL1,
DDX23, MEMO1, FKBP1A, XRCC2, FAHD2A, SRRM1, DRAP1, C11orf68, TMEM181, MLF2, LDAH, KAT8, VPS4A, STAT6, FUT5, ARB2A, TOGARAM2, CENPW, FBLN1, FHAD1, PAK1IP1, C6orf52, ZNF181, CATSPERZ, ANAPC15,
SUPT6H, SDF2, INKA2, DDX20, CAMK1, NRROS, DNAJC28, PRMT9, POLG, MED20, BYSL, CLTB, ZMYM2, DNAJB6, STX12, RPL24, KLHL12, COLGALT1, TUT1, SLF2, METTL15, KIF18A, TMEM229B, AURKAIP1, CENPN,
ST7, TRNT1, NME1-NME2, NME1, DNAI3, DCP1A, RBMS1, KNL1, TMEM37, DUSP3, CPB2, ACOX3, ARAP1, SUZ12, MTF1, IQGAP2, HAPSTR1, NDUFA6, ZNF585B, BDKRB2, ELOVL1, CFAP43, ZNF319, USB1, TBCCD1,
DNAJB11, PAM, GPBP1, SPOP, NDUFV1, JAML, RPL15, CLPP, MED18, VPS4B, OAS3, YME1L1, PURB, NEK1, TRMT5, STARD4, SLC38A6, SLC66A3, CLPTM1, ANKRD54, ZCCHC9, STAU1, DDX27, CNTROB, PNPLA8
